Organism: Drosophila melanogaster
Source: FlyEnrichr library GO Biological Process 2018
Set type: genes annotated to a Gene Ontology biological process

Genes (12):
abd-A, Doc1, Doc2, Doc3, dpp, EcR, htl, kuz, pnr, pyr, tin, wg

Gene list: cardiocyte differentiation (GO:0035051)
